# neural crest cell migration

Organism: Homo sapiens
Source: Harmonizome dataset GO Biological Process Annotations 2023
Set type: biological process
Association: gene-biological process associations from curated gene annotations
Measurement: association by literature curation

The characteristic movement of cells from the dorsal ridge of the neural tube to a variety of locations in a vertebrate embryo. (Gene Ontology, GO_0001755)

Genes (37):
NELL1, SEMA3B, SEMA7A, SEMA3E, SEMA4C, ANXA6, SEMA3C, SOX10, SEMA6B, SEMA3A, RADIL, SEMA3G, SEMA5B, PHACTR4, FN1, NRTN, SOX8, SHH, GDNF, SEMA6A, ERBB4, SEMA4G, SEMA4D, SEMA3F, PITX2,
SEMA3D, TBX1, SEMA6D, SEMA4F, SEMA5A, SEMA6C, FOLR1, HTR2B, CORO1C, SEMA4B, PHOX2B, SEMA4A

Link: http://amigo.geneontology.org/amigo/term/GO_0001755
